Organism: Gallus gallus
Source: Gene Ontology annotations
Aspect: cellular component
Evidence codes: IBA biological aspect of ancestor; IEA electronic annotation

Genes annotated directly (4):
- LSM6 (LSM6 homolog, U6 small nuclear RNA and mRNA degradation associated): part of, IBA
- LSM4 (LSM4 homolog, U6 small nuclear RNA and mRNA degradation associated): part of, IBA
- LSM5 (LSM5 homolog, U6 small nuclear RNA and mRNA degradation associated): part of, IBA
- LSM8 (LSM8 homolog, U6 small nuclear RNA associated): part of, IEA

GO term: U6 snRNP
A ribonucleoprotein complex that contains small nuclear RNA U6, the Lsm2-8 heptameric ring complex, as well as several proteins that are unique to the U6 snRNP, most of which remain associated with the U6 snRNA both while the U6 snRNP is free or assembled into the U4/U6 snRNP or into a series of spliceosomal complexes.
Identifier: GO:0005688
Synonyms: snRNP U6
Parent terms: is a spliceosomal snRNP complex
